UBXN1 (Homo sapiens): relations recorded in MSigDB transcription factor motif sets

UBXN1 has its expression controlled by ARNT; CEBPA; ELK1; GABPA; GABPB1; GABPB2; GATA3; MECOM; MYC; MYCN; NF1; SP1.